# GRK6

Organism: Homo sapiens
Source: miEAA, NPInter mature

microRNAs (21):
- hsa-miR-184
- hsa-miR-326
- hsa-miR-19b-1-5p
- hsa-miR-1323
- hsa-miR-652-3p
- hsa-miR-92b-3p
- hsa-miR-19a-3p
- hsa-miR-3126-3p
- hsa-miR-4271
- hsa-miR-424-3p
- hsa-miR-2110
- hsa-miR-548f-3p
- hsa-miR-3138
- hsa-miR-548e-3p
- hsa-miR-548a-3p
- hsa-miR-96-3p
- hsa-miR-2355-5p
- hsa-miR-548g-3p
- hsa-miR-361-3p
- hsa-miR-548o-3p
- hsa-miR-1197
